# RP1-228H13.5

Organism: Homo sapiens
Source: miEAA, NPInter mature

microRNAs (21):
hsa-miR-103a-2-5p, hsa-miR-106a-3p, hsa-miR-144-3p, hsa-miR-186-3p, hsa-miR-195-3p, hsa-miR-212-5p, hsa-miR-25-3p, hsa-miR-338-3p, hsa-miR-361-3p, hsa-miR-363-5p, hsa-miR-367-3p, hsa-miR-376c-3p, hsa-miR-382-5p, hsa-miR-452-3p, hsa-miR-4676-3p, hsa-miR-497-3p, hsa-miR-665, hsa-miR-758-3p, hsa-miR-892c-3p, hsa-miR-92a-1-5p, hsa-miR-92b-3p
